stage, esophageal cancer
Homo sapiens, DisGeNET, all sources

UMLS: C0280257
Class: Neoplastic Process

Score below 0.1, mostly text-mined (6):
FGFR4 HP MAGEA2 CPA4 CMAS MAGEA2B
